PRPF6 (Homo sapiens): relations recorded in MSigDB transcription factor motif sets

PRPF6 has its expression controlled by E4F1; EGR1; EGR2; EGR3; ELK1; LEF1; NRF1; SP1.